Organism: Mus musculus
Source: Alliance of Genome Resources disease annotations
Evidence codes: IEA electronic annotation

Associated genes (3):
- Mvk (mevalonate kinase): implicated via orthology, IEA based on ERG12 (Sce), MVK (Hsa)
- Tnf (tumor necrosis factor): marker via orthology, IEA based on TNF (Hsa)
- Crp (C-reactive protein, pentraxin-related): marker via orthology, IEA based on CRP (Hsa)

Disease: mevalonic aciduria
A peroxisomal disease that is characterized by cortical atrophy, microcephaly, dysmorphic facies, muscular hypotonia and intellectual disability and has material basis in mutation in the MVK gene that results in deficiency of mevalonate kinase and impaired cholesterol. biosynthesis.
Identifier: DOID:0050452
Synonyms: DEFICIENCY OF MEVALONATE KINASE; HIDS; MEVA; mevalonate kinase deficiencies; mevalonate kinase deficiency; mevalonicaciduria
Parent terms: is a Hypergammaglobulinemia; is a Metabolic Brain Diseases, Inborn; is a Hereditary Autoinflammatory Diseases; is a peroxisomal disease
